Regulation of Protein Polymerization (GO:0032271)
Homo sapiens, Enrichr library GO Biological Process 2026

Set type: genes annotated to a Gene Ontology biological process
Resource: http://www.geneontology.org/

Genes (39):
- ADD2 (adducin 2)
- HSP90AA1 (heat shock protein 90 alpha family class A member 1)
- ADD1 (adducin 1)
- MAPT (microtubule associated protein tau)
- PFN3 (profilin 3)
- TPPP (tubulin polymerization promoting protein)
- ARHGAP28 (Rho GTPase activating protein 28)
- LATS1 (large tumor suppressor kinase 1)
- TPPP2 (tubulin polymerization promoting protein family member 2)
- PFN1 (profilin 1)
- PLEKHG2 (pleckstrin homology and RhoGEF domain containing G2)
- PFN2 (profilin 2)
- CAMSAP2 (calmodulin regulated spectrin associated protein family member 2)
- MAP2 (microtubule associated protein 2)
- KIF21A (kinesin family member 21A)
- ABITRAM (actin binding transcription modulator)
- PAK3 (p21 (RAC1) activated kinase 3)
- ADD3 (adducin 3)
- HCLS1 (hematopoietic cell-specific Lyn substrate 1)
- GBA2 (glucosylceramidase beta 2)
- CAMSAP3 (calmodulin regulated spectrin associated protein family member 3)
- ABL1 (ABL proto-oncogene 1, non-receptor tyrosine kinase)
- ARL2 (ARF like GTPase 2)
- ARHGAP18 (Rho GTPase activating protein 18)
- RASA1 (RAS p21 protein activator 1)
- COTL1 (coactosin like F-actin binding protein 1)
- PPP2CA (protein phosphatase 2 catalytic subunit alpha)
- CAMSAP1 (calmodulin regulated spectrin associated protein 1)
- TTBK1 (tau tubulin kinase 1)
- MAPRE3 (microtubule associated protein RP/EB family member 3)
- DAAM2 (dishevelled associated activator of morphogenesis 2)
- FCHSD1 (FCH and double SH3 domains 1)
- CLASP2 (cytoplasmic linker associated protein 2)
- PRUNE1 (prune exopolyphosphatase 1)
- FCHSD2 (FCH and double SH3 domains 2)
- ESAM (endothelial cell adhesion molecule)
- HAX1 (HCLS1 associated protein X-1)
- ARHGAP40 (Rho GTPase activating protein 40)
- TPPP3 (tubulin polymerization promoting protein family member 3)
